NKAIN3 (Homo sapiens): relations recorded in curated interaction databases

NKAIN3 interacts with EPPK1 (BioGRID) [PMID 33961781]; EVPL (BioGRID) [PMID 33961781]; GFAP (BioGRID) [PMID 33961781]; POF1B (BioGRID) [PMID 33961781]; PPL (BioGRID) [PMID 33961781]; SERPINB5 (BioGRID) [PMID 33961781]; TRIM29 (BioGRID) [PMID 33961781].